Organism: Homo sapiens
Source: Harmonizome dataset GeneSigDB Published Gene Signatures
Set type: PubMedID
Association: gene-PubMedID associations by PubMedID of publication reporting gene signature
Measurement: association by data aggregation

Genes (46):
- TLE3 (TLE family member 3, transcriptional corepressor)
- PTPN6 (protein tyrosine phosphatase non-receptor type 6)
- PIK3CG (phosphatidylinositol-4,5-bisphosphate 3-kinase catalytic subunit gamma)
- UPP1 (uridine phosphorylase 1)
- SMOX (spermine oxidase)
- SPI1 (Spi-1 proto-oncogene)
- MERTK (MER proto-oncogene, tyrosine kinase)
- FLNB (filamin B)
- IDH1 (isocitrate dehydrogenase (NADP(+)) 1)
- NCF1 (neutrophil cytosolic factor 1)
- ARHGAP45 (Rho GTPase activating protein 45)
- ID1 (inhibitor of DNA binding 1)
- LBR (lamin B receptor)
- FGR (FGR proto-oncogene, Src family tyrosine kinase)
- SLC2A5 (solute carrier family 2 member 5)
- ALOX5AP (arachidonate 5-lipoxygenase activating protein)
- THBD (thrombomodulin)
- HOXA1 (homeobox A1)
- CEBPE (CCAAT enhancer binding protein epsilon)
- LSP1 (lymphocyte specific protein 1)
- CD38 (CD38 molecule)
- ELF4 (E74 like ETS transcription factor 4)
- PSAP (prosaposin)
- JUND (JunD proto-oncogene, AP-1 transcription factor subunit)
- SLA (Src like adaptor)
- GYPC (glycophorin C (Gerbich blood group))
- PLTP (phospholipid transfer protein)
- IGFBP6 (insulin like growth factor binding protein 6)
- PPARG (peroxisome proliferator activated receptor gamma)
- PLEK (pleckstrin)
- PKN1 (protein kinase N1)
- IER3 (immediate early response 3)
- ST3GAL1 (ST3 beta-galactoside alpha-2,3-sialyltransferase 1)
- TOP1 (DNA topoisomerase I)
- LITAF (lipopolysaccharide induced TNF factor)
- IRF1 (interferon regulatory factor 1)
- BIK (BCL2 interacting killer)
- CEBPA (CCAAT enhancer binding protein alpha)
- TNFAIP2 (TNF alpha induced protein 2)
- NDRG1 (N-myc downstream regulated 1)
- PIM1 (Pim-1 proto-oncogene, serine/threonine kinase)
- PLCB2 (phospholipase C beta 2)
- RARG (retinoic acid receptor gamma)
- SEMA4D (semaphorin 4D)
- LPO (lactoperoxidase)
- TNFRSF1B (TNF receptor superfamily member 1B)

Set: 12893766-Table2
Study: PMID:12893766
Link: http://genesigdb.org/genesigdb/signaturedetail.jsp?signatureId=12893766-Table2
